Organism: Homo sapiens
Source: Rat Genome Database disease ontology annotations
Evidence codes: IAGP association of genotype and phenotype

Genes annotated directly (1):
- MBTPS2 (membrane bound transcription factor peptidase, site 2): IAGP from ClinVar; IAGP from OMIM; IAGP from ClinVar PMID:25741868

Disease: X-linked mutilating palmoplantar keratoderma with periorificial keratotic plaques
A mutilating palmoplantar keratoderma with periorificial keratotic plaques that has material basis in hemizygous mutation in the MBTPS2 gene on chromosome Xp22.12.
Identifier: DOID:0112012
Synonyms: OLMSX; PPKMX; X-linked Olmsted syndrome
Parent terms: is a X-linked recessive disease; is a mutilating palmoplantar keratoderma with periorificial keratotic plaques
